Gene list: abnormality of lateral ventricle
Species: Homo sapiens
Database: Harmonizome dataset HPO Gene-Disease Associations
Description: A morphological anomal of the lateral ventricle. (Human Phenotype Ontology, HP_0030047)
Link: http://compbio.charite.de/hpoweb/showterm?id=HP:0030047
Set type: phenotype
Association: gene-phenotype associations by mapping disease genes to disease phenotypes
Measurement: association by data aggregation

Genes (8):
- D2HGDH (D-2-hydroxyglutarate dehydrogenase)
- EZH2 (enhancer of zeste 2 polycomb repressive complex 2 subunit)
- GCDH (glutaryl-CoA dehydrogenase)
- GRN (granulin precursor)
- HCCS (holocytochrome c synthase)
- KAT6B (lysine acetyltransferase 6B)
- NEK1 (NIMA related kinase 1)
- TUBA8 (tubulin alpha 8)
